Organism: Homo sapiens
Source: miEAA, miRWalk Diseases mature

microRNAs (8):
hsa-miR-1-3p hsa-miR-106b-5p hsa-miR-150-5p hsa-miR-221-3p hsa-miR-222-3p hsa-miR-25-3p hsa-miR-93-5p hsa-miR-96-5p

microRNA set: Choristoma
